# PMC8335898-12864 2021 7904 MOESM3 ESM.xlsx-up Fts2 Vs Fs2-Unnamed 13

Organism: Homo sapiens
Source: Enrichr library Rummagene signatures
Set type: gene sets mined from supplementary tables of open-access papers
Resource: https://rummagene.com/

Labelled up (88):
ACTB, ANGPT1, ARHGEF2, BCAR1, BRD2, CCAR2, CCDC179, CEP126, CEP162, CEP295, CFAP97, CFDP1, CHD1, CIPC, CIRBP, DAPK3, DESI1, DHX58, DNAJB1, DUSP1, EIF4G1, ESR1, EWSR1, FABP3, FFAR2,
FITM1, FOXN3, FOXO3, GAPDH, GPANK1, GTF3C3, HMGN2, HSPD1, ICE2, INPPL1, KAT6B, KLF7, KMT2E, LIMA1, MAGI1, MB21D2, MCM7, MINK1, MMUT, MSRB1, MTFR2, NABP2, NCOA2, NCOA3, NEURL1,
NOC3L, NR1H2, NTNG2, NWD2, PBRM1, PLCZ1, PPP4R3A, PPP4R3B, PRRC2C, PSMC5, PTBP3, PTK2, RAB1B, RAB1C, RPL22, RPS4X, RPSA, RPSA2, RTL1, SAT1, SLF1, SMAD4, SON, SRSF4, SRSF6,
STK11, TENM2, TENM4, TMSB4X, TNK2, TPT1, TPT1P8, TRAFD1, TUBA1A, WAPL, WNK1, ZBED6, ZBTB18

Study: PMC8335898
